Gene set: Field CA3, stratum lacunosum-moleculare
Species: Mus musculus
Database: Enrichr library Allen Brain Atlas
Set type: genes expressed above or below the brain average in a brain structure
Resource: http://www.brain-map.org/

Up-regulated or higher (432):
4833439L19Rik, Dcc, Acsl4, Actr3, Adcy9, Aff3, Aff4, Ahcyl2, Ak4, Allc, Anxa11, Ap3s1, Aph1a, Arf3, Arhgap39, Arhgef25, Arhgef26, Arid1b, Arl15, Arl5b, Arpc4, Arpc5, Atp6v0a1, B4galt6, Bms1,
Bok, Borcs5, Btbd3, Btbd9, C11ORF68, C12ORF45, C19ORF52, C1ORF27, Cabin1, Cacng8, Cadm2, Calhm5, Camk1d, Camta2, Ccbe1, Ccdc85a, Ccnd2, Ccng2, Cd109, Cdc26, Cdc42se2, Cdc45, Cdca8, Cdh9, Cebpa,
Cga, Chchd5, Chrd, Chst10, Chst11, Chst2, Clock, Clstn2, Clu, Clvs2, Cnih2, Cnih3, Cnksr2, Cog5, Col4a2, Commd1, Copb2, Cotl1, Cpa3, Cpne4, Cpox, Cpt1c, Crim1, Crispld1, Crlf1,
Crls1, Cryl1, Cstf2t, Cstf3, Cttn, Cul9, Cxcr4, CXORF56, Cyb5r4, CYP4F12, Cyp7b1, Cyth2, Dars1, Dcakd, DEFB116, Dennd2b, Derl1, Dhdds, Dhx33, Dlat, Dnaja4, Dnajc16, Dnase1l2, Dnmt3l, Dock10,
Dock4, Dscaml1, Dsp, Dtwd1, Dusp4, Dyrk1a, Dyrk2, Eapp, Echdc2, Efna1, Efna3, Ell3, Eml3, Ensa, Epha4, Epha6, Epha7, Ephx1, Epn2, Ern2, Errfi1, Exoc6b, Ezr, Fam162a, Fam169a,
Fam8a1, Fat4, Fbxo11, Fbxo34, Fgf13, Fgf5, Fgfr1op2, Fibcd1, Flad1, Foxg1, Foxk1, Foxn2, Frat2, Fuca1, Fyb2, Fyn, Gabra2, Gabra5, Gabrb3, Galnt17, Gapt, Gdf5, Gls, Gnao1, Gnaq,
Gnptab, Gopc, Gpr12, Gpr142, Gpr161, Gpt2, Grik4, Grin2a, Grin2d, Gse1, Gsto1, Gtf3c2, Habp2, Hdac1, Hmcn1, Hnrnpab, Homer3, Hsh2d, Htr3a, Htr4, Hunk, Ifngr2, Igfbp2, Igfbp3, Il12a,
Il16, Il1r1, Il27ra, Inpp5d, Ip6k2, Ipo13, Ippk, Iqgap2, Islr2, Itga7, Itgbl1, Iyd, Kbtbd2, Kbtbd7, Elk1, Kcnj13, Kcnj6, Kctd12, Kctd4, KIAA0247, KIAA2022, Kit, Klk10, Klk8, Kpna3,
Kpna4, Laptm4a, Laptm5, Lats2, Lct, Lingo3, Lix1, Lman2l, Lmo1, Lnx1, Lpl, Lrch2, Lrrn2, Lrrn3, Mapk7, Mars2, Mas1, Matn2, Maz, Med28, Mfap3, Mgat4a, Mgat4b, Mindy3, Mmd2,
Mmgt1, Mmp14, Morc3, Mrpl11, Mrps11, Mrps33, Mrtfa, Mtmr1, Myo5b, Nars2, Naxd, Nbr1, Ncor1, Ndc80, Nectin3, Neurod6, Ngf, Nhsl1, Nlgn1, Npy2r, Nr3c2, Nr4a3, Nrp1, Nsun2, Nt5dc3,
Ntf3, Nup188, Nvl, Ociad2, Ogfrl1, Olfml2b, Orai2, Os9, Ostm1, Ovca2, Palmd, Pcdh20, Pcdhb6, Pcgf6, Pdcd5, Pde7a, Pdlim5, Pex7, Pfn1, Phf20, Phyh, Pibf1, Pigh, Pigyl, Pip5k1b,
Pkp2, Plekha2, Plpp5, Plxna1, Ppfia2, Ppp1r9b, Ppp2ca, Prc1, Prkag2, Prkca, Prss35, Psma1, Ptgfrn, Ptgs2, Ptov1, Ptp4a2, Ptpra, Ptprg, Pygo1, Rab39b, Rab3ip, Rab8b, Ralgps2, Rasl11a, Raver2,
Rb1, Rbm11, Rbm22, Rbm5, Rbm7, Rchy1, Recql4, Recql5, Rerg, Rgs14, Rnf114, Rnf128, Rnf182, Rnft2, Rpn1, Rps6kl1, Rpusd3, Rspo1, Rtp4, Runx2, Rxfp2, Sbno1, Scrg1, Sec11a, Sec16b,
Sema3e, Sema5a, Sema6c, Sephs1, Septin9, SERPINA3, Sgip1, Sh3bgrl3, Sh3bp5, Sh3gl1, Sh3rf1, Shisa6, Sipa1l3, Siral2, Slc14a2, Slc22a8, Slc25a22, Slc26a1, Slc2a6, Slc35f5, Slc36a2, Slc39a6, Slc44a5, Slc4a7, Slc6a15,
Slc9a2, Slc9a4, Smad3, Smoc2, Sms, Snx11, Sostdc1, Spink8, Srsf6, Sstr4, St6galnac2, St6galnac5, St7, Stard13, Stim2, Stk4, Tada1, Tas2r131, Tbc1d10b, Tcn2, Tdo2, Tent4b, Tff1, Tgfb2, Thbs3,
Thbs4, Thnsl2, Thpo, Thsd4, Thyn1, Tle1, Tmem106b, Tmem167b, Tmem8b, Tmem9b, Tnfaip8l3, Tnfrsf25, Tnrc6c, Tomm34, Topors, Tor1a, Tpst1, Traip, Trhde, Triap1, Trpm3, Trps1, Tsc2, Ttc13, Tut7,
Tyk2, Tyr, Ube2e2, Ube2g2, Ube2t, Ubxn4, Ust, Vamp2, Vps13c, Vps26c, Washc3, Wdr12, Wdr26, Wfdc2, Xpo7, Yipf1, Zap70, Zbtb11, Zbtb16, Zbtb20, Zdhhc23, Zfc3h1, Zfp277, Zfp346, Zfp507,
Zfp609, Zfp652, Zfp706, Zhx3, Zmym4, ZNF189, Zxdc

Down-regulated or lower (491):
Grp Abca2 Abcc12 Abhd8 Acly Acy1 Adam30 Adamts16 Adamts2 Adamts5 Adamtsl2 Adcyap1 Adgre5 Adgrg2 Adora3 Adss1 Agbl2 Agpat2 Aicda Prg3 Akap12 Aldh9a1 Alms1 Alox15 Alppl2
Amotl1 Ampd3 Amy2b Ankrd34c Ankrd6 Ano2 Anxa5 Apbb3 Apc2 Arhgap36 Arhgef10l Arhgef15 Arhgef40 Arl10 Arl2 Art1 Astn2 Atg16l2 Atp1b3 Atp2b3 Atp2c2 Avil Baiap3 Batf Batf3
Bbox1 Bbs10 Bend5 Bhmt2 Blvra Bmp8a Bpifa1 Brca1 Brca2 Btc Btg4 Btla C12ORF71 C14ORF180 C17ORF74 C19ORF24 C1ORF115 C1ORF177 C1ORF52 C4ORF33 C6ORF118 Cacna1g Cacna2d2 Calb2 Camk2d
Card9 Caskin2 Cass4 Catsper2 Cbln1 Cbln2 Cbln3 Ccdc54 Ccdc83 Cd48 Cdc42ep3 Cdh18 Cdh7 Cdhr2 Cdhr3 Cdk18 Cdkn1a Cep295nl Cep63 Cer1 Cfap65 Chchd10 Chrm2 Chtf18 Cited1
Clcn5 Cldn9 Clec10a Clec12a Cmtm4 Cnn2 Cntfr Cntn5 Cntn6 Col16a1 Col24a1 Corin Coro2a Coro6 Cpa6 Crisp2 Crlf2 Crybg2 Cst8 Ctnna3 CYP3A7 Cyp7a1 Dcaf12l2 Dct Ddit4l
Dennd10 Dennd2c Deptor Cit Dhrs3 Dipk1c Disp1 Dkk1 Dlk1 Dlst Dnajb4 Dnlz Dnmt3b Dok2 Dsg3 Dtx1 Dtymk Ebf4 Ebi3 Ece2 Efna5 Elmo1 Enpp2 Entpd2 Epha8
Ercc8 Erg Etaa1 F2r F2rl2 FAM127A FAM127C Fam149a FAM205A Fbln1 Fbxo3 Fgf23 Fhit Fhod3 Fign Fkbp6 Fnbp1 Fndc8 Ftcd Gabra3 Gabrg1 Gabrq Gal Galnt12 Galr1
Gap43 Gbx1 Gdf15 Gemin4 Ggn Ghr Ghrl Gimap8 Gipc2 Gjc3 Gjd3 Glb1l Glis1 Glp1r Glra1 Glra2 Glra3 Gmnn Golt1b Gpr101 Gpr139 Gpr153 Gpr6 Gpx3 Gpx5
Grb10 Gria4 Grin3a Grin3b Grip2 Grm8 Gstcd Gstm1 Gtf2ird1 Ngb Gucy1a1 Hebp2 Hes3 Hes7 Hip1r Hjurp Hlx Hmgb4 Hoxa4 Hoxb13 Hoxc6 Hoxd9 Hsf4 Htr2c Ier3
Ifit1 Ift27 Igdcc4 Il17rc Ildr1 Iqcf1 Irx2 Isl1 Isoc1 Isyna1 Itga10 Itga2b Itih3 Jam2 Kazn Kcnh8 Kcnk7 Kcnt1 Kctd8 KIAA0895 KIAA1751 Kif5a Kirrel1 Klhl1 Klhl14
Klhl25 Krcc1 Kremen2 Krt26 Lcn6 Lctl Leo1 Lfng LGALS9B Lgr5 Lhfpl3 Lhx5 Lipf Lman1l LOC100505478 LOC100507656 LOC101929327 Lpin1 Lrig1 Lrp2bp Lrrc52 Lsp1 Ly96 Mab21l1 Macroh2a2
Mad1l1 Mamstr Map2k3 Mapk12 Ebf3 Marco Mbd3l1 Mcf2 Mei1 Meox2 Mest Mfap5 Mid1 Minar1 Mlana Mmrn2 Mrgprd Mrgpre Mrgprx2 Msln mt-Nd3 Myo10 Nat1 Ndrg2 Ndufs6
Nherf2 Nlrc4 Noc3l Nova1 Nr2e3 Nrg2 Nt5dc1 Nts Nudcd2 Nudt15 Nudt4 Nup210l Nxph4 Nynrin Oat Or10c1 Or4c3 Or52b2 Or52l1 Or6f1 Osbpl9 P2rx6 P2ry14 Pacs2 Padi4
Paip2b Palb2 Pax7 Pbx3 Pcdh11x Pctp Pdss2 Pglyrp1 Phactr4 Pigz Pik3c2b Pilra Pip5kl1 Pkib Pla1a Pla2g1b Pla2g4a Pla2g6 Plaat1 Plaat5 Plcb4 Plin2 Plk3 Plp2 Pnma5
Podxl2 Pold1 Pou2af3 Prpf4 Prph2 Prr5 Prr5l Prr9 Prss50 Prune2 Ptchd1 Ptf1a Pth1r Pudp Tns1 Rab31 Rasa4 Rassf8 Rbms1 Rcan2 Rec8 Resp18 Rest Ret Rfx1
Rfxank Rhbdf1 Rida Rims2 Rit2 Rnd1 Rnd2 Rnf152 Rps2 Rrm1 S1pr2 Sack1e Samd11 Samd4 Scg2 Scrib Sdr39u1 Sema6a Sla Septin10 Septin4 Serinc4 SERPINB1 Sesn3 Sez6l2
Sgcg Sgk2 Sh2d1b1 Shh Skap1 Slc12a3 Slc17a6 Slc18a3 Slc1a7 SLC22A24 Slc22a6 Slc25a15 Slc38a1 Slc5a8 Slc67a1 Slc8a3 Smoc1 Snapc1 Sned1 Sorcs1 Sox13 Spaca7 Spint4 Sptlc2 Sspo
St3gal1 STRA13 Sv2c Syce1 Sync Tacr3 Taok2 Tapbp TAS2R4 TAS2R60 Tcerg1l Tcf21 Polk Tfpi Tgfb1 Tgif2lx1 Th Thap4 Tigd2 Timp2 Tlr9 Tm9sf4 Tmc1 Tmem145 Tmem160
Tmem163 Tmem186 Tmem236 Tmem63a Tmtc4 Tnfrsf8 Tnrc6a Tpo Traf5 Trim66 Tshz2 Tspan32 Tspan4 Ttc39a Ubd Ubqlnl Unc45b Utrn Uts2 Vasp Vat1l Vav1 Vegfb Vill Vpreb3
Vwa1 Vwa5b2 Wdfy4 Wee2 Whrn Wnt16 Wt1 Xkr6 Yars2 Yif1a Zcchc12 Zdhhc22 Zdhhc9 Zfp385a ZNF208 Zscan10
